microRNA set: fibrillar center (GO:0001650) (part 1 of 2)
Species: Homo sapiens
Database: miEAA, GO Annotations indirect mature

microRNAs (1767):
hsa-miR-491-5p, hsa-miR-3120-5p, hsa-miR-921, hsa-miR-124-3p, hsa-miR-4778-3p, hsa-miR-4677-3p, hsa-miR-4709-5p, hsa-miR-5088-3p, hsa-miR-1825, hsa-miR-5196-5p, hsa-miR-6767-5p, hsa-miR-939-3p, hsa-miR-3683, hsa-miR-2681-5p, hsa-miR-3126-5p, hsa-miR-483-5p, hsa-miR-3131, hsa-miR-3908, hsa-miR-3181, hsa-miR-3145-3p, hsa-miR-6884-5p, hsa-miR-3191-5p, hsa-miR-5195-3p, hsa-miR-638, hsa-miR-3135b,
hsa-miR-4668-3p, hsa-miR-7111-5p, hsa-miR-5692c, hsa-miR-128-1-5p, hsa-miR-6887-5p, hsa-miR-139-3p, hsa-miR-29a-5p, hsa-miR-6845-5p, hsa-miR-4740-5p, hsa-miR-6515-3p, hsa-miR-500a-3p, hsa-miR-1307-3p, hsa-miR-1297, hsa-miR-520d-5p, hsa-miR-511-5p, hsa-miR-5702, hsa-miR-5683, hsa-miR-4722-3p, hsa-miR-625-3p, hsa-miR-1270, hsa-miR-4424, hsa-miR-6766-5p, hsa-miR-4668-5p, hsa-miR-708-5p, hsa-miR-4254,
hsa-miR-548ae-5p, hsa-miR-3612, hsa-miR-4656, hsa-miR-3620-5p, hsa-miR-1249-5p, hsa-miR-34b-3p, hsa-miR-148a-3p, hsa-miR-4682, hsa-miR-6881-5p, hsa-miR-3136-5p, hsa-miR-3665, hsa-miR-4714-3p, hsa-miR-574-5p, hsa-miR-4726-5p, hsa-miR-33b-5p, hsa-miR-503-5p, hsa-miR-873-5p, hsa-miR-3679-3p, hsa-miR-1237-5p, hsa-miR-6873-5p, hsa-miR-129-2-3p, hsa-miR-671-5p, hsa-miR-1225-5p, hsa-miR-4683, hsa-miR-6499-3p,
hsa-miR-423-3p, hsa-miR-3689c, hsa-miR-548g-3p, hsa-miR-6895-5p, hsa-miR-4504, hsa-miR-199a-5p, hsa-miR-664b-3p, hsa-miR-431-5p, hsa-miR-3166, hsa-miR-891b, hsa-miR-4430, hsa-miR-223-5p, hsa-miR-3121-3p, hsa-miR-2113, hsa-miR-1262, hsa-miR-4475, hsa-miR-656-3p, hsa-miR-655-5p, hsa-miR-495-5p, hsa-miR-8082, hsa-miR-27b-3p, hsa-miR-320b, hsa-miR-544a, hsa-miR-4317, hsa-miR-499b-3p,
hsa-miR-4756-5p, hsa-miR-4433b-5p, hsa-miR-1200, hsa-miR-940, hsa-miR-6824-3p, hsa-miR-7-5p, hsa-miR-6770-5p, hsa-miR-4476, hsa-miR-429, hsa-miR-4729, hsa-miR-200c-5p, hsa-miR-6850-3p, hsa-miR-3672, hsa-miR-301a-3p, hsa-miR-6890-3p, hsa-miR-5582-3p, hsa-miR-6799-3p, hsa-miR-500a-5p, hsa-miR-4747-5p, hsa-miR-7703, hsa-miR-331-3p, hsa-miR-1234-3p, hsa-miR-378h, hsa-miR-346, hsa-miR-335-5p,
hsa-miR-5589-5p, hsa-miR-887-3p, hsa-miR-378f, hsa-miR-379-5p, hsa-miR-3605-5p, hsa-miR-4763-3p, hsa-miR-3192-5p, hsa-miR-4795-3p, hsa-miR-95-5p, hsa-miR-6730-5p, hsa-miR-216a-3p, hsa-miR-30b-5p, hsa-miR-6813-3p, hsa-miR-1269a, hsa-miR-4638-5p, hsa-miR-34a-5p, hsa-miR-519a-3p, hsa-miR-6830-3p, hsa-miR-370-3p, hsa-miR-3675-3p, hsa-miR-520e-3p, hsa-miR-92a-2-5p, hsa-miR-6511a-5p, hsa-miR-378d, hsa-miR-9500,
hsa-miR-29a-3p, hsa-miR-4684-5p, hsa-miR-2114-5p, hsa-miR-3529-5p, hsa-miR-3609, hsa-miR-3940-3p, hsa-miR-6831-5p, hsa-miR-6848-5p, hsa-miR-3126-3p, hsa-miR-379-3p, hsa-miR-6130, hsa-miR-6877-3p, hsa-miR-7151-3p, hsa-miR-4713-5p, hsa-miR-432-3p, hsa-miR-6516-5p, hsa-miR-3187-3p, hsa-miR-6888-3p, hsa-miR-6745, hsa-miR-6757-3p, hsa-miR-924, hsa-miR-4717-5p, hsa-miR-215-5p, hsa-miR-2276-5p, hsa-miR-1910-3p,
hsa-miR-3912-3p, hsa-miR-130a-3p, hsa-miR-6756-5p, hsa-miR-2115-3p, hsa-miR-642a-5p, hsa-miR-4755-3p, hsa-miR-5688, hsa-miR-4452, hsa-miR-7108-5p, hsa-miR-381-3p, hsa-miR-146b-3p, hsa-miR-4309, hsa-miR-6805-5p, hsa-miR-7107-5p, hsa-miR-7704, hsa-miR-1273c, hsa-miR-4776-3p, hsa-miR-558, hsa-miR-6856-5p, hsa-miR-6504-3p, hsa-miR-10b-5p, hsa-miR-3616-3p, hsa-miR-1276, hsa-miR-8485, hsa-miR-5698,
hsa-miR-499a-5p, hsa-miR-1285-3p, hsa-miR-93-3p, hsa-miR-655-3p, hsa-miR-5707, hsa-miR-181a-5p, hsa-miR-146b-5p, hsa-miR-1185-1-3p, hsa-miR-4293, hsa-miR-4436b-3p, hsa-miR-1827, hsa-miR-1237-3p, hsa-miR-7152-3p, hsa-miR-7855-5p, hsa-miR-3127-3p, hsa-miR-425-5p, hsa-miR-378g, hsa-miR-24-3p, hsa-miR-8083, hsa-miR-5692a, hsa-miR-4323, hsa-miR-3162-5p, hsa-miR-4721, hsa-miR-6857-3p, hsa-miR-6801-3p,
hsa-miR-6129, hsa-miR-412-5p, hsa-miR-139-5p, hsa-miR-6735-5p, hsa-miR-1245b-5p, hsa-miR-3121-5p, hsa-miR-199a-3p, hsa-miR-576-3p, hsa-miR-486-5p, hsa-miR-345-5p, hsa-miR-371a-5p, hsa-miR-204-5p, hsa-miR-658, hsa-miR-185-3p, hsa-miR-3159, hsa-miR-548aa, hsa-miR-6885-5p, hsa-miR-17-5p, hsa-miR-2116-3p, hsa-miR-3622a-5p, hsa-miR-6785-5p, hsa-miR-4666a-5p, hsa-miR-520c-5p, hsa-miR-6502-3p, hsa-miR-6778-3p,
hsa-miR-6773-3p, hsa-miR-3200-5p, hsa-miR-328-3p, hsa-miR-4687-3p, hsa-miR-101-3p, hsa-miR-3945, hsa-miR-3150a-3p, hsa-miR-519b-3p, hsa-miR-224-3p, hsa-miR-4287, hsa-miR-6859-5p, hsa-miR-449b-5p, hsa-miR-3198, hsa-miR-583, hsa-miR-548c-5p, hsa-miR-892c-3p, hsa-miR-3199, hsa-miR-4262, hsa-miR-1233-3p, hsa-miR-369-3p, hsa-miR-513c-3p, hsa-miR-6890-5p, hsa-miR-6868-5p, hsa-miR-1301-3p, hsa-miR-4715-3p,
hsa-miR-744-3p, hsa-miR-4723-3p, hsa-miR-3622a-3p, hsa-miR-7978, hsa-miR-3667-5p, hsa-miR-4423-5p, hsa-miR-193b-3p, hsa-miR-522-5p, hsa-miR-4497, hsa-miR-342-5p, hsa-miR-6500-3p, hsa-miR-345-3p, hsa-miR-3162-3p, hsa-miR-548at-5p, hsa-miR-548au-5p, hsa-miR-7851-3p, hsa-miR-192-5p, hsa-miR-6838-5p, hsa-miR-196a-5p, hsa-miR-3909, hsa-miR-5003-3p, hsa-miR-3924, hsa-miR-3918, hsa-miR-575, hsa-miR-3134,
hsa-miR-650, hsa-miR-4645-5p, hsa-miR-7845-5p, hsa-miR-195-5p, hsa-miR-6128, hsa-let-7g-5p, hsa-miR-4769-3p, hsa-miR-451b, hsa-miR-6853-3p, hsa-miR-6512-5p, hsa-miR-4698, hsa-miR-8059, hsa-miR-7159-5p, hsa-miR-1236-3p, hsa-miR-191-5p, hsa-miR-6829-3p, hsa-miR-5590-3p, hsa-miR-4264, hsa-miR-507, hsa-miR-7154-3p, hsa-miR-372-5p, hsa-miR-1290, hsa-miR-1266-5p, hsa-miR-324-3p, hsa-miR-615-5p,
hsa-miR-4266, hsa-miR-1909-3p, hsa-miR-6795-3p, hsa-miR-3928-3p, hsa-miR-4676-3p, hsa-miR-6881-3p, hsa-miR-761, hsa-miR-296-5p, hsa-miR-376a-5p, hsa-miR-4728-5p, hsa-miR-3936, hsa-miR-34b-5p, hsa-miR-3919, hsa-miR-454-5p, hsa-miR-4770, hsa-miR-5006-3p, hsa-miR-885-3p, hsa-miR-125a-5p, hsa-miR-3180-3p, hsa-miR-3976, hsa-miR-6886-3p, hsa-miR-4652-5p, hsa-miR-26b-5p, hsa-miR-107, hsa-miR-6506-3p,
hsa-miR-3934-5p, hsa-miR-1976, hsa-miR-597-5p, hsa-miR-6748-5p, hsa-miR-6828-5p, hsa-miR-5693, hsa-miR-297, hsa-miR-3622b-5p, hsa-miR-497-5p, hsa-miR-3150b-3p, hsa-miR-6846-5p, hsa-miR-219a-2-3p, hsa-miR-765, hsa-miR-548am-3p, hsa-miR-6716-5p, hsa-miR-517-5p, hsa-miR-6758-5p, hsa-miR-1277-5p, hsa-miR-4516, hsa-miR-2392, hsa-miR-1245b-3p, hsa-miR-6779-3p, hsa-miR-3194-3p, hsa-miR-3191-3p, hsa-miR-6823-3p,
hsa-miR-548t-3p, hsa-miR-106b-5p, hsa-miR-3184-5p, hsa-miR-494-3p, hsa-miR-6867-5p, hsa-miR-6769b-5p, hsa-miR-4270, hsa-miR-3158-3p, hsa-miR-378a-3p, hsa-miR-3662, hsa-miR-2277-5p, hsa-miR-515-5p, hsa-miR-4314, hsa-miR-99b-5p, hsa-miR-1288-5p, hsa-miR-520a-3p, hsa-miR-6832-5p, hsa-miR-3185, hsa-miR-5681a, hsa-miR-147b-3p, hsa-miR-877-5p, hsa-miR-7112-5p, hsa-miR-505-5p, hsa-miR-4773, hsa-miR-3973,
hsa-miR-617, hsa-miR-1207-3p, hsa-miR-6878-3p, hsa-miR-3617-5p, hsa-miR-302a-3p, hsa-miR-3132, hsa-miR-938, hsa-miR-4673, hsa-miR-605-5p, hsa-let-7b-3p, hsa-miR-548f-3p, hsa-miR-4433b-3p, hsa-miR-4439, hsa-miR-556-3p, hsa-miR-3927-3p, hsa-miR-4310, hsa-miR-30a-3p, hsa-miR-3142, hsa-miR-4690-5p, hsa-miR-6083, hsa-miR-587, hsa-miR-520c-3p, hsa-miR-1277-3p, hsa-miR-6776-5p, hsa-let-7f-5p,
hsa-miR-6842-5p, hsa-miR-4252, hsa-miR-7848-3p, hsa-miR-34a-3p, hsa-miR-133a-3p, hsa-miR-4776-5p, hsa-miR-5582-5p, hsa-miR-190a-3p, hsa-miR-6865-5p, hsa-miR-492, hsa-miR-1306-3p, hsa-miR-6826-5p, hsa-miR-6808-5p, hsa-miR-1289, hsa-miR-1324, hsa-miR-6747-5p, hsa-let-7c-5p, hsa-miR-4257, hsa-miR-6071, hsa-miR-6748-3p, hsa-miR-519b-5p, hsa-miR-4524a-5p, hsa-miR-219b-3p, hsa-miR-6719-3p, hsa-miR-136-5p,
hsa-miR-218-5p, hsa-miR-513a-5p, hsa-miR-6513-5p, hsa-miR-6515-5p, hsa-miR-552-3p, hsa-miR-589-3p, hsa-miR-510-3p, hsa-let-7a-5p, hsa-miR-4432, hsa-miR-194-5p, hsa-miR-4268, hsa-miR-4278, hsa-miR-4766-5p, hsa-miR-6780a-3p, hsa-miR-7110-5p, hsa-miR-466, hsa-miR-548v, hsa-miR-197-3p, hsa-miR-559, hsa-miR-199b-5p, hsa-miR-4760-3p, hsa-miR-4772-3p, hsa-miR-4793-5p, hsa-miR-4465, hsa-miR-4757-5p,
hsa-miR-4661-5p, hsa-miR-6833-5p, hsa-miR-3202, hsa-miR-548az-5p, hsa-miR-6792-3p, hsa-miR-6893-3p, hsa-miR-487a-5p, hsa-miR-16-1-3p, hsa-miR-7856-5p, hsa-miR-4453, hsa-miR-4801, hsa-miR-6715a-3p, hsa-miR-892c-5p, hsa-miR-6722-3p, hsa-miR-609, hsa-miR-432-5p, hsa-miR-580-3p, hsa-miR-4767, hsa-miR-1257, hsa-miR-545-5p, hsa-miR-3143, hsa-miR-519d-3p, hsa-miR-6872-3p, hsa-miR-935, hsa-miR-1288-3p,
hsa-miR-4693-3p, hsa-miR-1180-3p, hsa-miR-3144-5p, hsa-miR-873-3p, hsa-miR-128-3p, hsa-miR-6082, hsa-miR-548x-3p, hsa-miR-376a-3p, hsa-miR-1282, hsa-miR-4755-5p, hsa-miR-1225-3p, hsa-miR-6864-5p, hsa-miR-4299, hsa-miR-548d-3p, hsa-miR-449b-3p, hsa-miR-186-5p, hsa-miR-210-5p, hsa-miR-92b-3p, hsa-miR-6816-5p, hsa-miR-664a-3p, hsa-miR-512-3p, hsa-miR-4662a-5p, hsa-miR-543, hsa-miR-548o-5p, hsa-miR-5587-5p,
hsa-miR-1244, hsa-miR-4281, hsa-miR-4280, hsa-miR-203a-3p, hsa-miR-145-5p, hsa-miR-591, hsa-miR-759, hsa-miR-142-3p, hsa-miR-4485-5p, hsa-miR-506-3p, hsa-miR-6085, hsa-miR-3941, hsa-miR-5001-5p, hsa-miR-548ar-5p, hsa-miR-330-5p, hsa-miR-7158-3p, hsa-miR-365b-3p, hsa-miR-548w, hsa-miR-3657, hsa-miR-760, hsa-miR-5002-5p, hsa-miR-5701, hsa-miR-3149, hsa-miR-6787-3p, hsa-miR-3120-3p,
hsa-let-7i-5p, hsa-miR-31-5p, hsa-miR-7157-5p, hsa-miR-4694-3p, hsa-miR-4511, hsa-miR-6791-3p, hsa-miR-140-3p, hsa-miR-562, hsa-miR-4434, hsa-miR-4707-5p, hsa-miR-23c, hsa-miR-4457, hsa-miR-96-5p, hsa-miR-1913, hsa-miR-29b-1-5p, hsa-miR-519d-5p, hsa-miR-514a-5p, hsa-miR-4727-3p, hsa-miR-5197-5p, hsa-miR-205-3p, hsa-miR-29c-3p, hsa-miR-4529-5p, hsa-miR-4272, hsa-miR-4680-5p, hsa-miR-4749-3p,
hsa-miR-202-3p, hsa-miR-1286, hsa-miR-5695, hsa-miR-744-5p, hsa-miR-651-3p, hsa-miR-222-5p, hsa-miR-3937, hsa-miR-6810-5p, hsa-miR-3689d, hsa-miR-485-5p, hsa-miR-602, hsa-miR-1281, hsa-miR-8064, hsa-miR-4519, hsa-miR-6878-5p, hsa-miR-5687, hsa-miR-495-3p, hsa-miR-4514, hsa-miR-30e-5p, hsa-miR-4701-5p, hsa-miR-4273, hsa-miR-216b-3p, hsa-miR-6729-3p, hsa-miR-3180-5p, hsa-miR-4778-5p,
hsa-miR-5584-5p, hsa-miR-548l, hsa-miR-664a-5p, hsa-miR-4327, hsa-miR-6505-3p, hsa-miR-3916, hsa-miR-328-5p, hsa-miR-3681-5p, hsa-miR-3910, hsa-miR-6746-5p, hsa-miR-6884-3p, hsa-miR-302b-3p, hsa-miR-758-5p, hsa-miR-4723-5p, hsa-miR-6790-3p, hsa-miR-548ad-5p, hsa-miR-141-5p, hsa-miR-7843-3p, hsa-miR-1253, hsa-miR-130b-3p, hsa-miR-371b-5p, hsa-miR-1293, hsa-miR-4687-5p, hsa-miR-548am-5p, hsa-miR-497-3p,
hsa-miR-193b-5p, hsa-miR-766-5p, hsa-miR-5007-3p, hsa-miR-4703-5p, hsa-miR-484, hsa-miR-5585-3p, hsa-miR-766-3p, hsa-miR-16-2-3p, hsa-miR-4427, hsa-miR-5001-3p, hsa-miR-5684, hsa-miR-4774-3p, hsa-miR-3177-3p, hsa-miR-3943, hsa-miR-1295b-5p, hsa-miR-5692b, hsa-miR-581, hsa-miR-6755-5p, hsa-miR-26a-5p, hsa-miR-6856-3p, hsa-miR-6768-5p, hsa-miR-22-3p, hsa-miR-6751-5p, hsa-miR-103b, hsa-miR-548j-5p,
hsa-miR-23b-3p, hsa-miR-2467-5p, hsa-miR-1226-3p, hsa-miR-518a-5p, hsa-miR-6751-3p, hsa-miR-6732-5p, hsa-miR-4675, hsa-miR-1271-3p, hsa-miR-3184-3p, hsa-miR-384, hsa-miR-8055, hsa-miR-300, hsa-miR-6851-5p, hsa-miR-4666b, hsa-miR-490-3p, hsa-miR-6124, hsa-miR-5571-5p, hsa-miR-4483, hsa-miR-1304-3p, hsa-miR-4745-3p, hsa-miR-1271-5p, hsa-miR-564, hsa-miR-548bb-3p, hsa-miR-661, hsa-miR-1208,
hsa-miR-6821-5p, hsa-miR-200a-3p, hsa-miR-151a-3p, hsa-miR-513b-3p, hsa-miR-4267, hsa-miR-5192, hsa-miR-5703, hsa-miR-449c-5p, hsa-miR-181c-5p, hsa-miR-3118, hsa-miR-483-3p, hsa-miR-3197, hsa-miR-154-5p, hsa-miR-6781-5p, hsa-miR-152-5p, hsa-miR-548c-3p, hsa-miR-1229-3p, hsa-miR-4639-3p, hsa-miR-548m, hsa-miR-4735-5p, hsa-miR-522-3p, hsa-miR-3192-3p, hsa-miR-7850-5p, hsa-miR-1972, hsa-miR-374b-5p,
hsa-miR-378e, hsa-miR-126-3p, hsa-miR-5004-5p, hsa-miR-149-3p, hsa-miR-196a-3p, hsa-miR-548ac, hsa-miR-339-5p, hsa-miR-6070, hsa-miR-3124-3p, hsa-miR-124-5p, hsa-miR-4725-3p, hsa-miR-125b-5p, hsa-miR-183-5p, hsa-miR-6803-5p, hsa-miR-8054, hsa-miR-378b, hsa-miR-4463, hsa-miR-4733-3p, hsa-miR-6795-5p, hsa-miR-4719, hsa-miR-7161-3p, hsa-miR-508-5p, hsa-miR-3180, hsa-miR-208a-5p, hsa-miR-548aq-3p,
hsa-miR-504-5p, hsa-miR-4636, hsa-miR-548b-3p, hsa-miR-423-5p, hsa-miR-1587, hsa-miR-4445-5p, hsa-miR-4722-5p, hsa-miR-6817-5p, hsa-miR-3152-3p, hsa-miR-6845-3p, hsa-miR-6867-3p, hsa-miR-4676-5p, hsa-miR-138-5p, hsa-miR-569, hsa-miR-6885-3p, hsa-miR-6731-5p, hsa-miR-152-3p, hsa-miR-125b-2-3p, hsa-miR-3667-3p, hsa-miR-6861-5p, hsa-miR-6801-5p, hsa-miR-6860, hsa-miR-99a-5p, hsa-miR-6853-5p, hsa-miR-1250-3p,
hsa-miR-5691, hsa-miR-6734-3p, hsa-miR-4667-5p, hsa-miR-6809-3p, hsa-miR-7160-5p, hsa-miR-6894-5p, hsa-miR-4650-5p, hsa-miR-770-5p, hsa-miR-942-5p, hsa-miR-329-3p, hsa-miR-3680-3p, hsa-miR-550a-5p, hsa-miR-193a-3p, hsa-miR-382-3p, hsa-miR-30a-5p, hsa-miR-548ar-3p, hsa-miR-4524a-3p, hsa-miR-16-5p, hsa-miR-4269, hsa-miR-6784-3p, hsa-miR-363-5p, hsa-miR-1224-5p, hsa-miR-520b-3p, hsa-miR-4799-3p, hsa-miR-2278,
hsa-miR-548ah-5p, hsa-miR-642b-5p, hsa-miR-519a-5p, hsa-miR-6858-5p, hsa-miR-3944-5p, hsa-miR-3622b-3p, hsa-miR-6882-3p, hsa-miR-548a-5p, hsa-miR-449a, hsa-miR-1295a, hsa-miR-6804-5p, hsa-miR-450a-1-3p, hsa-miR-944, hsa-miR-582-5p, hsa-miR-375-3p, hsa-miR-422a, hsa-miR-5189-3p, hsa-miR-6879-5p, hsa-miR-548o-3p, hsa-miR-518d-5p, hsa-miR-6880-5p, hsa-miR-6505-5p, hsa-miR-103a-3p, hsa-miR-6165, hsa-miR-4768-3p,
hsa-miR-526a-5p, hsa-miR-595, hsa-miR-4708-5p, hsa-miR-6815-3p, hsa-miR-637, hsa-miR-4538, hsa-miR-6507-5p, hsa-miR-4490, hsa-miR-1260b, hsa-miR-6875-5p, hsa-miR-4779, hsa-miR-3129-3p, hsa-miR-6809-5p, hsa-miR-5195-5p, hsa-miR-4306, hsa-miR-8063, hsa-miR-29b-2-5p, hsa-miR-7162-3p, hsa-miR-361-5p, hsa-miR-3714, hsa-miR-192-3p, hsa-miR-6820-5p, hsa-miR-1323, hsa-miR-6839-5p, hsa-miR-6134,
hsa-miR-4659a-5p, hsa-miR-4671-3p, hsa-miR-501-3p, hsa-miR-6891-5p, hsa-miR-92a-3p, hsa-miR-6857-5p, hsa-miR-3652, hsa-miR-487b-5p, hsa-miR-5010-5p, hsa-miR-184, hsa-miR-662, hsa-miR-6749-3p, hsa-miR-6819-5p, hsa-miR-372-3p, hsa-miR-4664-5p, hsa-miR-6840-3p, hsa-miR-3668, hsa-miR-6506-5p, hsa-miR-2682-3p, hsa-miR-548z, hsa-miR-7106-5p, hsa-miR-6862-5p, hsa-miR-548i, hsa-miR-208a-3p, hsa-miR-496,
hsa-miR-3122, hsa-miR-222-3p, hsa-miR-4793-3p, hsa-miR-2053, hsa-miR-4771, hsa-miR-378i, hsa-miR-490-5p, hsa-miR-362-3p, hsa-miR-532-3p, hsa-miR-616-5p, hsa-miR-5093, hsa-let-7e-5p, hsa-miR-125a-3p, hsa-miR-6788-5p, hsa-miR-6836-3p, hsa-miR-7705, hsa-miR-548ap-3p, hsa-miR-32-5p, hsa-miR-200b-3p, hsa-miR-126-5p, hsa-miR-519c-3p, hsa-miR-520g-5p, hsa-miR-3975, hsa-miR-520h, hsa-miR-320a-3p,
hsa-miR-629-3p, hsa-miR-3123, hsa-miR-6738-5p, hsa-miR-548k, hsa-miR-205-5p, hsa-miR-548ak, hsa-miR-4515, hsa-miR-605-3p, hsa-miR-1224-3p, hsa-miR-4797-5p, hsa-miR-411-5p, hsa-miR-493-3p, hsa-miR-670-5p, hsa-miR-4804-3p, hsa-miR-943, hsa-miR-4510, hsa-miR-18a-5p, hsa-miR-106a-3p, hsa-miR-4455, hsa-miR-3164, hsa-miR-5089-5p, hsa-miR-769-3p, hsa-miR-3173-5p, hsa-miR-548j-3p, hsa-miR-30c-5p
